establishment of mitotic sister chromatid cohesion
Arabidopsis thaliana, Gene Ontology annotations

The process in which the sister chromatids of a replicated chromosome become joined along the entire length of the chromosome during S phase during a mitotic cell cycle.

Identifier: GO:0034087
Parent terms: is a establishment of sister chromatid cohesion; is a mitotic cell cycle process; part of mitotic sister chromatid cohesion
Aspect: biological process
Evidence codes: IBA biological aspect of ancestor

Genes annotated directly (1):
- EMB2773 (PHD finger family protein): involved in, IBA
